negative regulation of anoikis
Macaca mulatta, Gene Ontology annotations

Any process that stops, prevents or reduces the frequency, rate or extent of anoikis.

Identifier: GO:2000811
Synonyms: negative regulation of detachment induced cell death; negative regulation of suspension induced apoptosis
Parent terms: is a negative regulation of apoptotic process; is a regulation of anoikis
Regulates: negatively regulates anoikis
Aspect: biological process
Evidence codes: IBA biological aspect of ancestor; IEA electronic annotation

Genes annotated directly (1):
- PTRH2 (peptidyl-tRNA hydrolase 2): involved in, IEA; IBA

Genes annotated directly: involved in, IEA (11):
BCL2, ITGA5, ITGB1, MCL1, NOTCH1, NTRK2, PIK3CA, SNAI2, SRC, TLE1, ZNF304
